Organism: Arabidopsis thaliana
Source: Gene Ontology annotations
Aspect: molecular function
Evidence codes: IBA biological aspect of ancestor; IDA direct assay; IEA electronic annotation; IMP mutant phenotype; ISS sequence or structural similarity

Genes annotated directly (10):
- PCS1 (Eukaryotic aspartyl protease family protein): enables, IEA; ISS PMID:15723040
- UND (Eukaryotic aspartyl protease family protein): enables, IBA
- CDR1 (Eukaryotic aspartyl protease family protein): enables, IDA PMID:14765119; IEA; IBA; ISS PMID:14765119
- NANA (Eukaryotic aspartyl protease family protein): enables, IDA PMID:22987884; IEA; IBA
- AT1G49050 (Eukaryotic aspartyl protease family protein): enables, IMP PMID:26739014; IEA
- AT2G23945 (Eukaryotic aspartyl protease family protein): enables, IBA; IEA
- AT2G28225 (aspartic proteinase CDR1-like protein): enables, IBA; IEA
- AT1G65240 (Eukaryotic aspartyl protease family protein): enables, IDA PMID:27872247; IEA
- AT5G36260 (Eukaryotic aspartyl protease family protein): enables, IDA PMID:27872247; IEA
- AT2G28220 (aspartic proteinase CDR1-like protein): enables, IBA; IEA

Genes annotated directly: enables, IEA (45):
ASPG1 AT1G01300 AT1G03220 AT1G03230 AT1G05840 AT1G08210 AT1G09750 AT1G25510 AT1G44130 AT1G66180 AT1G77480 AT1G79720 AT2G03200 AT2G17760 AT2G28040 AT2G36670 AT2G39710 AT2G42980 AT3G02740 AT3G20015 AT3G42550 AT3G50050 AT3G51330 AT3G51340 AT3G51350
AT3G51360 AT3G52500 AT3G54400 AT3G59080 AT3G61820 AT4G16563 AT4G33490 AT4G35880 AT5G07030 AT5G10080 AT5G10760 AT5G10770 AT5G19100 AT5G19110 AT5G19120 AT5G22850 AT5G24820 AT5G37540 AT5G43100 AT5G48430

Genes annotated directly: enables, IEA; IBA (14):
- AT2G28030 (Eukaryotic aspartyl protease family protein)
- AT2G35615 (Eukaryotic aspartyl protease family protein)
- AT1G62290 (Saposin-like aspartyl protease family protein)
- AT4G22050 (Eukaryotic aspartyl protease family protein)
- AT5G45120 (Eukaryotic aspartyl protease family protein)
- APA1 (aspartic proteinase A1)
- AT4G30030 (Eukaryotic aspartyl protease family protein)
- AT4G04460 (Saposin-like aspartyl protease family protein)
- AT1G69100 (Eukaryotic aspartyl protease family protein)
- AT2G28010 (Eukaryotic aspartyl protease family protein)
- AT4G30040 (Eukaryotic aspartyl protease family protein)
- AT1G64830 (Eukaryotic aspartyl protease family protein)
- AT1G31450 (Eukaryotic aspartyl protease family protein)
- DDI1 (ubiquitin family protein)

Further genes annotated to more specific terms (8):
PS1, PS2, SPP, SPPL1, SPPL2, SPPL3, SPPL4, SPPL5

GO term: aspartic-type endopeptidase activity
Catalysis of the hydrolysis of internal, alpha-peptide bonds in a polypeptide chain by a mechanism in which a water molecule bound by the side chains of aspartic residues at the active center acts as a nucleophile.
Identifier: GO:0004190
Synonyms: aspartic endopeptidase activity
Parent terms: is a endopeptidase activity; is a aspartic-type peptidase activity
Child terms with annotated genes: aspartic endopeptidase activity, intramembrane cleaving (8)
